# small intestine smooth muscle contraction

Organism: Mus musculus
Source: Gene Ontology annotations
Aspect: biological process
Evidence codes: IMP mutant phenotype

A process in which force is generated within smooth muscle tissue, resulting in a change in muscle geometry in the intestine between the stomach and the large intestine.

Genes annotated directly (1):
- Scn11a (sodium channel, voltage-gated, type XI, alpha): involved in, IMP PMID:32817686

Identifier: GO:1990770
Parent terms: is a smooth muscle contraction; part of intestine smooth muscle contraction
